Set: DG(18:2(9Z,12Z)/20:4(8Z,11Z,14Z,17Z)/0:0)
Species: Homo sapiens
Database: Harmonizome dataset HMDB Metabolites of Enzymes
Link: http://www.hmdb.ca/metabolites/HMDB07258
Set type: metabolite
Association: protein-metabolite associations by manual literature curation
Measurement: association by literature curation

Genes (120):
AGK AKAP13 ARAF ARHGAP29 ARHGAP45 ARHGEF2 ARHGEF28 AWAT1 AWAT2 BRAF CDC42BPA CDC42BPB CDC42BPG CDIPT CDS1 CDS2 CEL CHN1 CHN2 CHPT1 CIT DAGLA DAGLB DEF8 DGAT1
DGAT2 DGAT2L6 DGKA DGKB DGKD DGKE DGKG DGKH DGKI DGKK DGKQ DGKZ GAL3ST1 GMIP KSR1 KSR2 LIPC LIPE LIPF LIPG LPL MOGAT1 MOGAT2 MOGAT3 MYO9A
MYO9B PCYT1A PDZD8 PGS1 PITPNM1 PLCB1 PLCB2 PLCB3 PLCB4 PLCD1 PLCD3 PLCD4 PLCE1 PLCG1 PLCG2 PLCH1 PLCH2 PLCZ1 PLEKHM1 PLEKHM1P1 PLEKHM3 PLPP1 PLPP2 PLPP3 PNLIP
PNLIPRP1 PNLIPRP2 PNLIPRP3 PNPLA2 PNPLA3 PNPLA4 PRKCA PRKCB PRKCD PRKCE PRKCG PRKCH PRKCI PRKCQ PRKCZ PRKD1 PRKD2 PRKD3 RACGAP1 RAF1 RAPGEF2 RASGRP1 RASGRP2 RASGRP3 RASGRP4
RASSF1 RASSF5 ROCK1 ROCK2 SGMS1 SGMS2 SNTG1 STAC STAC2 STAC3 TNS2 TRPC3 TRPC6 TRPC7 UNC13A UNC13B UNC13C VAV1 VAV2 VAV3
